Organism: Homo sapiens
Source: miEAA, NPInter mature

microRNAs (4):
hsa-miR-329-3p, hsa-miR-708-3p, hsa-miR-28-3p, hsa-miR-3139

microRNA set: MAPRE1P1
